Organism: Homo sapiens
Source: Enrichr library DepMap WG CRISPR Screens Sanger CellLines 2019
Set type: genes whose CRISPR knockout reduces the fitness of a cancer cell line
Resource: https://depmap.org/

Genes (447):
MOB4 PLAC9 PDCD2 SLC25A38 LY75-CD302 IL9R CTPS1 LENG8 SIGLEC8 UBE2N LCE2B VPS13D USP7 FAM133B VEZF1 SKA3 SLC39A10 GLRX5 NAA25 AKTIP GPATCH1 SPRR1B PELO EGFR C1orf35
UPK3BL1 SART1 GEMIN2 STX4 MBTPS1 HPCAL1 GPHRB SHQ1 LAGE3 CCNYL1 CCDC12 ALDH9A1 PDCL3 MTFMT KRT86 MBTPS2 RBSN GET3 ANTXRL SREBF1 GTF3C4 CPSF4 ADAT3 DDX42 MOCS3
RPRD1B DNAAF10 ZNF705D GOT2 MARK2 RFPL4A GTF3C3 FAM91A1 DNAJC9 BUD13 RPN2 MAGED4 B3GNT2 GTF2H4 FPGS CRLS1 NDUFA8 CNOT1 SEC61B ADRM1 HEPN1 VBP1 TAF1D GTF3C5 CXXC1
DPY30 ABHD17A SPRING1 DEPP1 PPP4R2 EAPP RAB7A FUBP1 FAR2 BDP1 LSM10 UBE2D4 IPO7 TRAPPC13 UBE2H YY1 WBP1 ARF1 WWTR1 FKBPL NDOR1 RNF168 PPIE VPS45 CDIPT
CIAO2A SRSF6 RB1CC1 MED8 NOLC1 INTS5 RAB1B NFYB PPP1R15B METAP1 HAP1 UBA6 ACIN1 DIS3 ELP2 ZFAND5 MARCHF5 GJA1 TUBB4B NOP9 CTU2 TMEM258 NCOA4 VPS37A FCGR1A
CCAR1 IFNL2 SIGLEC11 PDCL TLK2 SRP72 ZSCAN18 DEFB103B GET1 H2AC12 UQCRQ DDX55 VPS29 UBE2F GMNN CELSR2 BAK1 ARL8B TBCE ZNF212 RNF145 HYOU1 TRAM1L1 RNF4 CDK5RAP3
FAM86C1P STX5 CEP350 IDI1 MMGT1 ROMO1 NADK METAP2 TIMM23 RGP1 PFN1 ZNF417 WDR46 DDA1 DPAGT1 UBIAD1 NLRP4 ASH2L HAS1 CCDC144A ZNF730 DICER1 DCAF15 PSMC5 FTSJ3
TYMS NDUFB1 ZMAT2 MAEA UQCRH HNRNPM ACTB ARL11 TARM1 AQP7 ARID4B PRAC1 KRTAP4-8 RPAIN SNRPA AMD1 PRDX3 CLASRP CACYBP ILK VPS35 SMARCA4 SEC63 URM1 EXOC1
EFR3A ZMAT5 CEP192 EMC7 YEATS4 AK4 TPRKB DHRSX SLC25A5 DENND10 NOTCH2NLA BTF3 ACSL3 KTI12 MRPL35 TBCC DROSHA ELP6 IPPK ACO2 ZNF285 KANSL1 KRTAP4-7 RNASEK RPS19BP1
CDK4 HMGB3 ZNF593 CHORDC1 FAHD2B SUMO2 PI4KA SFSWAP WDR26 CMC1 IGLON5 DDX3X RPL10 PFDN5 RFK SVBP PDCD6IP SPRR2G ANKRD49 H3C15 NOMO2 CCDC107 COG8 MED12 SUCLA2
ZNF85 RPL26L1 PFAS HGS CCL27 UBE2G2 GLRX DNAJB12 DHX33 NDUFA9 RIC1 LGALS9 FAM25A TBP NFE2L3 SRPRB GNA13 NUPR2 WAPL RTCB CENPT SFTA2 TEKT4 RPN1 TUBG2
FECH CHKA PDAP1 ALG5 DYDC1 USP36 UBE2S PDCD5 SCGB1C1 H2BC26 OGDH RANBP2 GET4 CHCHD3 ANLN YPEL5 CTAG1B CSTF1 EIF4G2 CCDC174 DDX11 ARFRP1 NUTM2F TNS3 KAT5
C1D SPAG5 ARHGAP11A PFDN1 PRB1 HNRNPF ZNF320 ARPC3 H2BC18 RAB10 ACTR3 ZNF578 UMPS ZFC3H1 CYB5A COG3 PRP4K ADH5 SLC7A5 TACC3 NDUFA6 COG1 CYB5R3 SRP14 WDR7
BIRC6 TBL1XR1 ISY1-RAB43 MCL1 SREK1IP1 TRPM7 DRD5 UTP23 NELFE CFAP20 NOC3L SASS6 EAF1 CFL1 PTMS POFUT4 PPP1R14B PIK3CA SYNPO2L VMA22 TMEM14B CROCC GPR61 GPHRA MYO10
EXOC7 GTF2H2 ZNF587 SMS LEMD2 POU5F1 MCPH1 ACSL4 SDHD ALAD HUS1 NOP53 LGALS9C SDHB HCN2 PPAT ZFX SOFU1 ATP5PO PAXBP1 PTDSS1 TMEM167A MPI WNK1 CAD
NAMPT RAB6A REV3L IMPDH2 CCNL1 INTS12 ELP5 PPP2R3C MSTO1 AGAP6 LSM14A OLA1 SNAP23 RHOA TUBB4A OSBP MTHFD1 UBA3 GOLGA8M MRGPRX3 PIK3C3 NBAS MYH9 DNAJA1 RAD9A
CKS2 HIKESHI TGIF1 ARMC10 POLR1D NACA RALBP1 VPS16 BACH1 CTDNEP1 CAP1 FNTB ATIC AVPR1A COX20 H2AC18 CAMLG ZNF236 EXOC5 H2AC20 CCDC144NL VHL ALAS1 NFE2L2 LLPH
NUP35 DCLRE1B SOD2 SLC4A7 CBX3 TTC4 RPRD2 SHC1 HSP90B1 SLC33A1 POLR3D ASB3 HSCB SCAP CERS2 SLC25A33 CRIPTO CEP85 CTU1 EMC3 PKN2 KIF20A

Gene list: PC-14
